PD232448
Homo sapiens, Probes & Drugs

Targets (8):
- ALDH1A1 (aldehyde dehydrogenase 1 family member A1): biochemical pActivity 4.4
- FFP: biochemical pActivity 4.4
- KMT2A (lysine methyltransferase 2A): biochemical pActivity 4.85
- MAPT (microtubule associated protein tau): biochemical pActivity 4.65
- MEN1 (menin 1): biochemical pActivity 4.85
- PKM (pyruvate kinase M1/2): biochemical pActivity 5.45
- POLB (DNA polymerase beta): biochemical pActivity 4.6
- TGR: biochemical pActivity 4.3
